Aspergillus sclerotiorum: curated Gene Ontology annotations
Source: UniProt-GOA
Evidence codes: ISS sequence or structural similarity

sterol 14-demethylase activity (molecular function, GO:0008398)
- resB (Sterol 14-alpha demethylase resB): enables, ISS
